Disease: Turner Syndrome, Male
Species: Homo sapiens
Database: DisGeNET, curated associations
UMLS: C0041409
Class: Disease or Syndrome

Associated genes (11):
- PTPN11 (protein tyrosine phosphatase non-receptor type 11): score 0.50; CTD; 4 papers
- BRAF (B-Raf proto-oncogene, serine/threonine kinase): score 0.30; CTD; 1 papers
- EPHA2 (EPH receptor A2): score 0.30; CTD; 1 papers
- HRAS (HRas proto-oncogene, GTPase): score 0.30; CTD; 1 papers
- KRAS (KRas proto-oncogene, GTPase): score 0.30; CTD; 4 papers
- NRAS (NRAS proto-oncogene, GTPase): score 0.30; CTD; 1 papers
- MAP2K1 (mitogen-activated protein kinase kinase 1): score 0.30; CTD; 1 papers
- MAP2K2 (mitogen-activated protein kinase kinase 2): score 0.30; CTD; 1 papers
- RAF1 (Raf-1 proto-oncogene, serine/threonine kinase): score 0.30; CTD; 2 papers
- SOS1 (SOS Ras/Rac guanine nucleotide exchange factor 1): score 0.30; CTD; 2 papers
- SHOC2 (SHOC2 leucine rich repeat scaffold protein): score 0.30; CTD; 1 papers
